Organism: Rattus norvegicus
Source: Gene Ontology annotations
Aspect: molecular function
Evidence codes: ISO sequence orthology

Genes annotated directly (2):
- Aldh4a1 (aldehyde dehydrogenase 4 family, member A1): enables, ISO
- Dhfr (dihydrofolate reductase): enables, ISO

Further genes annotated to more specific terms (16):
Aass Aldh1l1 Aldh1l2 Blvrb Crym ENSRNOG00000064875 Mthfd1 Mthfd1-ps1 Mthfd1l Mthfd2 Mthfd2l Mthfr Pycr1 Pycr2 Pycr3 Qdpr

GO term: oxidoreductase activity, acting on the CH-NH group of donors, NAD or NADP as acceptor
Catalysis of an oxidation-reduction (redox) reaction in which a CH-NH group acts as a hydrogen or electron donor and reduces NAD or NADP.
Identifier: GO:0016646
Parent terms: is a oxidoreductase activity, acting on the CH-NH group of donors
Child terms with annotated genes: dihydrofolate reductase activity (1); 6,7-dihydropteridine reductase activity (1); methylenetetrahydrofolate dehydrogenase (NAD+) activity (2); methylenetetrahydrofolate dehydrogenase (NADP+) activity (5); methylenetetrahydrofolate reductase [NAD(P)H] activity (1); pyrroline-5-carboxylate reductase activity (3); saccharopine dehydrogenase activity (1); FMN reductase [NAD(P)H] activity (1); formyltetrahydrofolate dehydrogenase activity (2); folate reductase activity (1); delta1-piperideine-2-carboxylate reductase activity (1); thiomorpholine-carboxylate dehydrogenase activity (1); pyrroline-2-carboxylate reductase activity (1); riboflavin reductase [NAD(P)H] activity (2)
